# MSaaapaa

Organism: Caenorhabditis elegans
Source: WormBase anatomy annotations

embryonic cell

Genes expressed here (3):
- egl-18 (Putative transcription factor egl-18): WBPaper00004833
- elt-6 (Transcription factor elt-6): WBPaper00004833
- anmt-2 (Nicotinamide N-methyltransferase): WBPaper00005281

Genes expressed here: WBPaper00040986 (4):
- pal-1 (Homeobox protein pal-1)
- R144.3 (C2H2-type domain-containing protein)
- myrf-2 (Myelin regulatory factor homolog 2, N-terminal)
- rad-54.L2 (Helicase ARIP4;Helicase ATP-binding domain-containing protein)

Identifier: WBbt:0006183
Parent terms: is a embryonic cell
